3'-nucleotidase activity
Xenopus tropicalis, Gene Ontology annotations

Catalysis of the reaction: a 3'-ribonucleotide + H2O = a ribonucleoside + phosphate.

Identifier: GO:0008254
Synonyms: 3' nucleotidase activity
Parent terms: is a nucleotidase activity
Aspect: molecular function
Evidence codes: IBA biological aspect of ancestor

Genes annotated directly (1):
- bpnt2 (3'(2'), 5'-bisphosphate nucleotidase 2): enables, IBA
